Gene list: hypophosphorylated
Species: Homo sapiens
Database: Harmonizome dataset GeneRIF Biological Term Annotations
Set type: biological term
Association: gene-biological term associations from literature-supported statements describing functions of genes
Measurement: association by literature curation

Genes (24):
MAPT, CLSPN, BRF1, E2F1, PIN1, SNRNP70, GFAP, UBTF, RB1, TMPO, CDH1, LTF, MYBL2, ORC1, ZFP36, CDKN2A, SRSF7, CHEK1, NCK2, NXF1, NCK1, EIF4EBP1, BTG2, SRSF1
